# ZNF552 (zinc finger protein 552)

Organism: Homo sapiens
Source: ChEA3 tissue library, all tissues
Content: genes co-expressed with the factor in samples of this tissue

Co-expressed genes (300):
TSLIG3C, POLR2J3, ZNF814, MPV17L, SPRYD4, IQANK1, BCAS4, PEX26, TRPS1, TRPM7, CA5A, SFXN2, ZBTB25, PLEKHM1P1, PRLR, C15orf40, C5AR2, RP11-153M7.3, BNIPL, ZNF26, C6orf141, SLC25A16, PYCR3, SLC35E3, RP11-307A17.2,
SCYL2, MORN3, ZNF587, MDM4, ZNF556, RPS6KA5, NMNAT1, C4orf36, TCF23, CCDC125, PDE6A, ZNF829, SCAF11, AC124914.3, FAM221A, HCAR1, METTL2B, C2orf92, ZBTB8B, ZNF8, RAD51D, TMEM192, SYAP1, CLN3, ZBTB8A,
OPA3, DCAF16, CTD-2311M21.2, ZNF587B, P2RX5-TAX1BP3, SGK3, RP11-286N22.8, TMEM116, RP11-157K17.5, AC013429.4, ZNF264, ZNF793, CHST12, SACK1F, GEMIN6, SMAD2, GABPB2, AP4S1, RP11-586D19.1, ARHGAP40, HERC2P8, RASEF, HELB, NAALAD2, ZNF785,
ASB3, METTL21A, ZNF639, LY6G5B, ZNF674, RP11-44F14.1, ZNF529, TRIM73, PPP1R3D, ZNF527, HERC2P5, CFAP97D1, ZYG11A, OLA1P3, TBXA2R, WTIP, LRRC37BP1, DDX50P1, HINFP, NLRP12, SUB1P4, RP11-455G16.1, RDH13, PXMP4, INO80C,
GPALPP1, MAP4K3, IL12RB1, TCEANC2, ADAMTSL3, GRHL2, FAM110D, CSPG4P12, AP006285.1, AP006285.2, AGO3, MUSK, IPO5P1, MTFMT, PDE4C, EPB41L4A, OLA1P2, ZNF445, TLCD2, DBT, LRCH3, ACOT11, PTGR2, TAF8, CATSPERG,
ZNF850, CATSPER2, ATXN3, CYP4Z2P, ZNF791, RP11-515E23.1, RP11-648O15.1, CFLAR, CLK3, CTD-2245F17.3, OCLN, RGPD5, CTD-2552B11.3, QRSL1P1, LRRC57, SLC19A4P, CCDC122, REL, ICOSLG, TRAPPC2, ZNF431, FAM25A, PCSK7, GLB1L3, RP11-2I17.1,
AC002543.2, KIAA1328, FBXO27, EVPLL, MCF2L2, ZNF382, RPAP2, LRTOMT, FAM241A, FAM9C, PAAF1, IQCN, CREB3L4, NEDD4, GTF2IRD2, CARD14, ZNF274, ZNF726, ZNF891, GOLGA8R, TAS2R4, MED18, RP11-111M22.2, AC010886.2, ZNF621,
OTUD6A, RP11-153I24.5, NCMAP, AACS, RP11-444E17.6, RPS3AP54, TIMM23B, PCDHGA8, STXBP4, KLF8, PGCKA1, CPAMD8, MANSC1, CTAGE6, DAPK2, NOL9, WDR97, USHBP1, ZNF101, PATJ, NPFFR1, ATP9B, WHAMM, PROSER3, HSD17B2,
FBXL20, STAG3L5P, ZNF492, R3HCC1L, XRCC2, RPS20P22, RP11-192H23.4, FOXL2NB, POLR1G, ADGRD2, POTEH, PRODH, MIPOL1, AC083899.1, RP11-480I12.9, BBIP1, SHISA9, TMEM213, PGR, FOXA1, AC010287.1, SLC27A5, CYB5R5, DMAC2L, AC156455.2,
PCDHA4, PNPT1, USP31, ZNF70, ESRP2, RP11-438P9.1, ABCB9, ANKLE1, RP13-198D9.4, ZNF286A, TOR1AIP2, GVQW1, EPN3, CABP4, TTC4P1, AKR1B15, ZNF774, ZNF169, SLC33A1, TMEM268, FANCM, CYB5R4, LHFPL5, RP11-124L9.2, ATOSA,
WDR90, CERS5, AP003068.18, GK5, CENPL, ARHGAP28, ARID1B, C2CD3, RBMY2FP, ABCC9, PDE12, PCDHB1, ANKRD30B, FRK, ALG14, NUGGC, RPP14, DNAJC16, CNTNAP3, LGALS14, DRAXIN, ZNF714, TIGD1, PCDHA9, NAALADL2,
TRIM72, RPAIN, KB-1980E6.2, RRP15, ZNF713, KCNJ5, FLACC1, BRWD1, CTD-2547L16.3, C6orf132, ZNF567, SLC9A2, CYSLTR1, SPIRE2, CFAP69, PTGES3L, ANKRD10, MTX3, SBF2, EP400P1, NCOA2, SCIMP, ZKSCAN3, SCAND2P, KCNC4
